Organism: Rattus norvegicus
Source: Gene Ontology annotations
Aspect: molecular function
Evidence codes: IDA direct assay; ISO sequence orthology

Genes annotated directly (1):
- Nr1h4 (nuclear receptor subfamily 1, group H, member 4): enables, IDA PMID:10334992; ISO

GO term: chenodeoxycholic acid binding
Binding to chenodeoxycholic acid.
Identifier: GO:1902122
Synonyms: CDCA binding
Parent terms: is a steroid binding; is a bile acid binding
